Organism: Homo sapiens
Source: Human Reference Atlas ASCT+B tables
Organ: palatine tonsil.copy

Protein markers (5):
SDC1, CD79A, Plasma Cell, CD27, PECAM1

Cell type: plasma cell, palatine tonsil.copy
Located in: diffuse lymphoid tissue; tonsil secondary follicle; germinal center; tonsil germinal center
